GW814408X
Homo sapiens, Probes & Drugs

Targets (14):
- ABL1 (ABL proto-oncogene 1, non-receptor tyrosine kinase): inhibitor; biochemical pActivity 5.7
- ACVR1 (activin A receptor type 1): inhibitor; biochemical pActivity 5.86
- AURKC (aurora kinase C): inhibitor
- BCR (BCR activator of RhoGEF and GTPase): inhibitor; biochemical pActivity 5.94
- BMPR1B (bone morphogenetic protein receptor type 1B): inhibitor; biochemical pActivity 6.21
- CDKL5 (cyclin dependent kinase like 5): inhibitor; biochemical pActivity 5.89
- CSNK2A1 (casein kinase 2 alpha 1): inhibitor; biochemical pActivity 6.04
- CSNK2A2 (casein kinase 2 alpha 2): inhibitor; biochemical pActivity 6.63
- CSNK2A3 (casein kinase 2 alpha 3): inhibitor; biochemical pActivity 6.04
- GSK3A (glycogen synthase kinase 3 alpha): biochemical pActivity 8.3
- GSK3B (glycogen synthase kinase 3 beta): inhibitor; biochemical pActivity 6.95
- MAP3K20 (mitogen-activated protein kinase kinase kinase 20): inhibitor; biochemical pActivity 5.81
- SIK2 (salt inducible kinase 2): inhibitor; biochemical pActivity 5.93
- STK11 (serine/threonine kinase 11): inhibitor; biochemical pActivity 5.72
